Organism: Drosophila melanogaster
Source: Alliance of Genome Resources disease annotations
Evidence codes: IEA electronic annotation

Associated genes (33):
- cathD (cathepsin D): marker via orthology, IEA based on CTSD (Hsa)
- Tsp (Thrombospondin): marker via orthology, IEA based on THBS1 (Hsa)
- Spn27A (Serpin 27A): implicated via orthology, IEA based on SERPINF2 (Hsa), SERPING1 (Hsa)
- Pvf1 (PDGF- and VEGF-related factor 1): marker via orthology, IEA based on PDGFB (Hsa)
- GstT1 (Glutathione S transferase T1): implicated via orthology, IEA based on GSTT1 (Hsa)
- fw (furrowed): marker via orthology, IEA based on SELE (Hsa) | implicated via orthology, IEA based on C4BPA (Hsa)
- Mcr (Macroglobulin complement-related): implicated via orthology, IEA based on A2M (Hsa)
- glob1 (globin 1): marker via orthology, IEA based on MB (Hsa)
- CG13744 (uncharacterized protein): implicated via orthology, IEA based on PLG (Hsa)
- CG41520 (uncharacterized protein): marker via orthology, IEA based on ANGPT2 (Hsa)
- CG10104 (uncharacterized protein): marker via orthology, IEA based on CTSD (Hsa)
- GstT3 (Glutathione S transferase T3): implicated via orthology, IEA based on GSTT1 (Hsa)
- ORF3a: implicated, CEA (M{UAS-SARS-CoV-2-ORF3a.Y}unspecified) PMID:38996009
- Fer3HCH (Ferritin 3 heavy chain homologue): marker via orthology, IEA based on FTH1 (Hsa), FTL (Hsa)
- CG13950 (uncharacterized protein): marker via orthology, IEA based on LGALS3 (Hsa)
- GstT4 (Glutathione S transferase T4): implicated via orthology, IEA based on GSTT1 (Hsa)
- Ance-4 (Ance-4): implicated via orthology, IEA based on ACE (Hsa)
- Acer (Angiotensin-converting enzyme-related): implicated via orthology, IEA based on ACE (Hsa), ACE2 (Hsa); IEA based on ACE (Hsa), ACE2 (Hsa), Ace2 (Mmu)
- CtsL2 (Cathepsin L2): marker via orthology, IEA based on CTSS (Hsa)
- Hasp (Hig-anchoring scaffold protein): implicated via orthology, IEA based on C4BPA (Hsa)
- CG8888 (uncharacterized protein): marker via orthology, IEA based on BDH1 (Hsa)
- Ance-5 (Ance-5): implicated via orthology, IEA based on ACE (Hsa)
- up (upheld): marker via orthology, IEA based on TNNT2 (Hsa)
- GstT2 (Glutathione S transferase T2): implicated via orthology, IEA based on GSTT1 (Hsa)
- CtsL3 (Cathepsin L3): marker via orthology, IEA based on CTSS (Hsa)
- Btk (Bruton tyrosine kinase): marker via orthology, IEA based on BTK (Hsa)
- Ance-2 (Ance-2): implicated via orthology, IEA based on ACE (Hsa)
- conv (convoluted): marker via orthology, IEA based on TLR8 (Hsa) | implicated via orthology, IEA based on TLR7 (Hsa)
- CtsL4 (Cathepsin L4): marker via orthology, IEA based on CTSL (Hsa)
- CG11842 (uncharacterized protein): marker via orthology, IEA based on GZMB (Hsa)
- CtsL1 (Cathepsin L1): marker via orthology, IEA based on CTSL (Hsa)
- Ance-3 (Ance-3): implicated via orthology, IEA based on ACE (Hsa), ACE2 (Hsa), Ace2 (Mmu); IEA based on ACE (Hsa), ACE2 (Hsa)
- Ance (Angiotensin converting enzyme): implicated via orthology, IEA based on ACE (Hsa), Ace2 (Mmu); IEA based on ACE (Hsa)

Further genes annotated to more specific terms (2):
Hr96, Toll-9

Disease: COVID-19
A Coronavirus infectious disease that is characterized by fever, cough and shortness of breath and that has material basis in Severe acute respiratory syndrome coronavirus 2 (SARS-CoV-2), a subtype of Betacoronavirus pandemicum.
Identifier: DOID:0080600
Synonyms: 2019-nCoV infection; 2019 Novel Coronavirus (2019-nCoV); COVID19; SARS-CoV-2 infection
Parent terms: is a Coronavirus infectious disease
Child terms with annotated genes: critical COVID-19 (1); severe COVID-19 (4); X-Linked immunodeficiency 74 (1)
